Gene list: Varenicline
Species: Homo sapiens
Database: Enrichr library IDG Drug Targets 2022
Set type: protein targets of a drug or compound
Resource: https://drugcentral.org/

Genes (10):
CHRNB1, CHRND, CHRNA2, CHRNB4, CHRNA1, CHRNB2, CHRNA4, CHRNA3, CHRNA7, CHRNG
